glial cell-derived neurotrophic factor receptor activity
Gallus gallus, Gene Ontology annotations

Combining with glial cell line-derived neurotrophic factor and transmitting the signal from one side of the membrane to the other to initiate a change in cell activity.

Identifier: GO:0016167
Synonyms: GDNF receptor activity; glial cell line-derived neurotrophic factor receptor activity
Parent terms: is a cytokine receptor activity
Aspect: molecular function
Evidence codes: IBA biological aspect of ancestor; IEA electronic annotation; ISS sequence or structural similarity

Genes annotated directly (4):
- A0A8V0YGL6: enables, IEA
- GFRA1 (GDNF family receptor alpha 1): enables, IEA; ISS
- GFRA2 (GDNF family receptor alpha 2): enables, ISS; IBA
- GFRA4 (GDNF family receptor alpha 4): enables, IBA; ISS
